# GO0010039 response to iron ion

Organism: Mus musculus
Source: miEAA, miRWalk GO mature

microRNAs (13):
mmu-miR-195a-5p, mmu-miR-34a-5p, mmu-miR-497a-5p, mmu-miR-15a-5p, mmu-miR-503-5p, mmu-miR-34c-5p, mmu-miR-16-5p, mmu-miR-340-5p, mmu-miR-210-3p, mmu-miR-181a-1-3p, mmu-miR-449a-5p, mmu-miR-181a-5p, mmu-miR-30e-5p
